Drugs and their targets in the Therapeutic Target Database (DSigDB)
Organism: Homo sapiens

NSC640583: inhibitor of NQO2
NSC660839: inhibitor of NQO2
7,8-Dimethoxy-1,4-dimethylquinolin-2(1H)-one: inhibitor of NQO2
casimiroin analogue, 1f: inhibitor of NQO2
NSC676468: inhibitor of NQO2
CHEMBL1288166: inhibitor of NQO2
NSC-645833: inhibitor of NQO2
Caricotamide: activator of NQO2; inhibitor of NQO2; drug s of NQO2
NSC-86715: inhibitor of NQO2
CCRIS 7539: inhibitor of NQO2
CHEMBL1287983: inhibitor of NQO2
NSC-238146: inhibitor of NQO2
CHEMBL124629: inhibitor of NQO2
NSC660841: inhibitor of NQO2
NSC-649091: inhibitor of NQO2
NSC640558: inhibitor of NQO2
NSC-645836: inhibitor of NQO2
CCRIS 7538: inhibitor of NQO2
NSC660838: inhibitor of NQO2
NSC640353: inhibitor of NQO2
CCRIS 7540: inhibitor of NQO2
NSC640584: inhibitor of NQO2
NSC637993: inhibitor of NQO2
5,8-dimethoxy-1,4-dimethylquinolin-2-one: inhibitor of NQO2
NSC660840: inhibitor of NQO2
CHEMBL1095188: inhibitor of NQO2
NSC640559: inhibitor of NQO2
Decynium 22: inhibitor of NQO2
NSC-180969: inhibitor of NQO2
6,8-Dimethoxy-1,4-dimethylquinolin-2(1H)-one: inhibitor of NQO2
1,4-dimethylquinolin-2(1h)-one: inhibitor of NQO2
6,7,8-Trimethoxy-1,4-dimethylquinolin-2(1H)-one: inhibitor of NQO2
NSC77833: inhibitor of NQO2
2-Iodomelatonin: inhibitor of NQO2, MTNR1A, MTNR1B
CHEMBL124374: inhibitor of NQO2, NQO1
NSC-106080: inhibitor of NQO2, NQO1
NSC-99528: inhibitor of NQO2, NQO1
10-propargyl-5,8-dideazafolic acid: inhibitor of NQO2, TYMS
benzenesulfinate: inhibitor of NR1H2
AGN-PC-0N7ZNU: inhibitor of NR1H3
